Organism: Arabidopsis thaliana
Source: Gene Ontology annotations
Aspect: biological process
Evidence codes: IBA biological aspect of ancestor

Genes annotated directly (3):
- NUDT11 (nudix hydrolase homolog 11): involved in, IBA
- NUDT22 (nudix hydrolase homolog 22): involved in, IBA
- NUDX15 (nudix hydrolase homolog 15): involved in, IBA

GO term: coenzyme A catabolic process
The chemical reactions and pathways resulting in the breakdown of coenzyme A, 3'-phosphoadenosine-(5')diphospho(4')pantatheine, an acyl carrier in many acylation and acyl-transfer reactions in which the intermediate is a thiol ester.
Identifier: GO:0015938
Synonyms: CoA catabolism; coenzyme A breakdown; coenzyme A catabolism; coenzyme A degradation
Parent terms: is a coenzyme A metabolic process; is a sulfur compound catabolic process; is a purine-containing compound catabolic process; is a nucleoside phosphate catabolic process
